Organism: Homo sapiens
Source: Harmonizome dataset HPO Gene-Disease Associations
Set type: phenotype
Association: gene-phenotype associations by mapping disease genes to disease phenotypes
Measurement: association by data aggregation

Genes (305):
A2ML1, ACAN, ACOX1, ACTG2, ADAMTS18, AHI1, AKT1, ALX1, ALX4, AMER1, ANKRD11, ANTXR1, AP3B1, ARID1B, ARL13B, ARL6, ARVCF, ASCL1, ASXL1, ATRX, B3GALNT2, B3GLCT, B3GNT1, B9D1, B9D2,
BAZ1B, BBIP1, BBS1, BBS10, BBS12, BBS2, BBS4, BBS5, BBS7, BBS9, BCOR, BDNF, BMP4, BPNT2, BRAF, BUB1, BUB1B, BUB3, C12orf57, CAMKMT, CANT1, CBL, CC2D2A, CCBE1, CCDC22,
CD96, CDC6, CDKN1C, CDT1, CEP290, CEP41, CEP57, CHD7, CHL1, CHRNA1, CHRNA7, CHRND, CHRNG, CHST14, CLIP2, CNTN4, COG1, COL11A1, COL11A2, COL2A1, COL3A1, COL4A1, COMT, COX7B, CPLANE1,
CPT2, CRBN, CRPPA, CSPP1, CTNND2, DHCR24, DHCR7, DHODH, DIS3L2, DLL3, DNMT3B, DOK7, DSE, ECE1, EDN3, EFTUD2, EIF4A3, ELN, EPHX1, ERCC1, ERF, ESCO2, EXT1, EZH2, FAM111A,
FAM20C, FAT4, FBN1, FGD1, FGF10, FGF20, FGFR1, FGFR2, FGFR3, FIG4, FKRP, FKTN, FLNA, FRAS1, FREM2, GABRD, GBA1, GDNF, GLE1, GLI3, GNAI3, GP1BB, GPC3, GPC4, GPC6,
GRIP1, GTF2I, GTF2IRD1, HBA1, HBA2, HDAC6, HDAC8, HES7, HIRA, HOXB1, HOXD13, HRAS, HSPG2, HYLS1, IFT27, IGBP1, INPP5E, INSR, ITCH, ITGA8, KAT6B, KCNAB2, KIF22, KIF7, KMT2D,
KRAS, LARGE1, LETM1, LFNG, LIG4, LIMK1, LMNA, LRP2, LZTFL1, MAP2K1, MAP2K2, MBTPS2, MED12, MEIS2, MESP2, MGAT2, MKKS, MKS1, MPST, MRPS22, MVK, MYCN, NAA10, NELFA, NF1,
NIPBL, NOTCH2, NPHP1, NRAS, NSD1, NSD2, NSDHL, NSUN2, OCRL, OFD1, ORC1, ORC4, ORC6, OTX2, PAFAH1B1, PCNT, PDE6D, PEX1, PEX10, PEX11B, PEX12, PEX13, PEX14, PEX16, PEX19,
PEX2, PEX26, PEX3, PEX5, PEX6, PHOX2B, PIEZO2, PIGV, PKHD1, PLCB4, POMGNT1, POMGNT2, POMK, POMT1, POMT2, PORCN, PPM1B, PRDM16, PREPL, PRRX1, PTCH1, PTEN, PTF1A, PTH1R, PTPN11,
PYCR1, QARS, RAB18, RAB3GAP1, RAB3GAP2, RAB40AL, RAD21, RAF1, RAI1, RAPSN, RARB, RB1, RBM10, RBM8A, RECQL4, RET, RFC2, RIT1, RMRP, RNU4ATAC, ROR2, RPGRIP1, RPGRIP1L, RXYLT1, SATB2,
SDCCAG8, SEMA3E, SEMA5A, SETBP1, SF3B4, SHOC2, SIM1, SKI, SLC26A2, SLC3A1, SMC1A, SMC3, SMOC1, SOS1, SOX9, SPRED1, SRCAP, STRA6, TBC1D20, TBCE, TBL2, TBX1, TBX2, TBX4, TCTN1,
TCTN2, TCTN3, TFAP2A, TMCO1, TMEM138, TMEM216, TMEM231, TMEM237, TMEM67, TMEM70, TRIM32, TRPS1, TRPV4, TTC8, TWIST1, UFD1, UMPS, UPF3B, VIPAS39, VPS33B, WASHC5, WDPCP, WNT5A, WNT7A, XYLT1,
YWHAE, ZBTB24, ZDHHC9, ZMPSTE24, ZNF423

Set: posteriorly rotated ears
A type of abnormal location of the ears in which the position of the ears is characterized by posterior rotation (the superior part of the ears is rotated towards the back of the head, and the inferior part of the ears towards the front). (Human Phenotype Ontology, HP_0000358)
Link: http://compbio.charite.de/hpoweb/showterm?id=HP:0000358
